# NME2 (NME/NM23 nucleoside diphosphate kinase 2)

Organism: Homo sapiens
Source: ChEA3 tissue library, upper GI
Content: genes co-expressed with the factor in samples of this tissue

Co-expressed genes (300):
NBEAP3, NDUFV2P1, ULK4P2, TP53TG3D, POLDIP2, RP11-27I1.4, IFNWP19, CSAG3, GAPDHS, LA16C-60H5.7, CYP27B1, AL589743.1, HCAR3, FAM91A3P, NLRP3P1, DUXAP8, IGHE, RP11-262H14.11, AC093724.2, MRPL35P3, RNF2P1, TUBA3D, FKBP4, RP11-73B2.6, CPSF1P1,
PCBP2, PYY2, SPTLC1P1, GS1-259H13.13, AC010547.9, CTD-2313N18.7, RP11-404P21.9, NBPF7P, HNRNPA1P7, HPD, RP11-723O4.3, AC012501.3, RP11-192N10.2, RP11-55J15.2, HCG4P7, RP11-848G14.2, PLGLB2, RP11-81A22.5, CDRT15P1, BMS1P3, IFITM4P, RPL23AP1, TUBA3E, AC243587.1, HMGN2P5,
TSSK2, LILRA3, HCAR2, RP11-392E22.5, RP11-157L3.6, NRN1L, RP11-346M5.1, NUS1P2, CSPG4P5, CYP4F25P, SAA2-SAA4, AL450992.6, CDRT15, TSSK1B, MT1DP, RP11-495P10.10, SPDYE2B, XXBAC-BPG181B23.6, ANTXRLP1, SLC25A24P1, TPBGL, WHR1B, BP-2171C21.2, RP11-702H23.2, DEFB109B,
LDC1P, NUP210P3, TRIM17, CALML3, XXBAC-BPG32J3.20, RP11-211N8.3, AC027682.1, SAA4, AC096579.13, C5orf67, CTD-2285G11.1, RP11-496I2.5, ANKRD20A17P, RP11-369J21.13, TRBV27, PPP1R2P1, AC131097.4, AC018804.6, BMS1P7, FAM90A12, RP11-274B21.13, PDZK1P1, RP11-58C22.1, PGBD4P3, RP11-69H7.2,
SNX18P26, CATSPERZ, ACOT6, RP11-236F9.2, RP11-141C7.5, RP11-23J9.6, OR7E28P, RP11-1036E20.7, HCG27, AQP2, CTD-2547E10.6, AC010642.2, RNY4P13, RP11-403I13.4, KCNK4, RP11-343C2.9, SIGLEC22P, RP11-690I21.3, ANTXRL, DPPA2P4, RP11-403I13.9, DDIT4L, RP11-84A14.6, MYOT, AC114737.3,
AP005242.1, CYP4A26P, AC003958.1, KRT41P, RP3-511B24.5, RP11-303G3.6, OR8T1P, RP11-96A1.4, CLDN34, AC007272.3, RP11-1221G12.2, HCG22, HHATL, CAPN3, FAM25BP, RP11-15B24.3, CH17-478G19.2, OR6E1P, GPR79P, RBMY2BP, OR5BK1P, REG3G, RNASE2, NBPF5P, RP11-193F5.4,
PCBP2P1, RP11-645C24.4, ZNF705EP, TRGV2, IMPA1P1, UBE2L4, AC007389.1, RP11-551L14.8, OOSP1, AKR1C8, IGKJ2, ADAM21, RP11-403P17.5, ANKRD18CP, MAL2, KIAA0040, VWFP1, OR5BT1P, RP11-322E11.6, ZBTB45P2, ZBTB32, PARP4P3, IGKJ1, RBMY2CP, RBMY2DP,
RP11-119F19.4, AGAP13P, TMSB4XP6, C3orf80, AP002884.2, RP5-1173I20.1, AC144568.4, BMS1P21, MED28P7, FDPS, TRGV1, RP11-885B4.2, SFTA3, RP11-65N13.6, MYBPC1, RP4-631H13.6, SPATA20P1, SPDYE18, OR52V1P, OR1H1P, RP11-231I13.2, AF001550.9, RP11-402G3.5, GCSHP3, DRC11L,
RP11-402G3.3, AC092573.2, IGHGP, TRGV4, KRTAP5-2, KRT37, CYP2G1P, RP11-506K19.1, RP3-465N24.5, AC055876.1, IL9RP3, DPYS, AC073464.7, GPR78, IGKJ4, RP11-10K17.3, RAB40AL, FAM25C, GRIFIN, FRG2KP, EIF4BP2, TRGV3, C3orf85, AC004381.8, CD101,
XX-FW81066F1.2, CACNA1S, PPP1R2, AC068279.3, ABCB1, CEACAM20, TRGV5, CADM3, UBE2Q2P11, LMO7DN, CHMP4A, RP11-12A20.11, RPL29P23, PKD1L3, RP11-403F21.4, RP11-132M7.2, FAM238A, CTD-2575K13.6, RP11-343C2.7, RP11-50E11.2, MRPS6P2, CRP, RP11-100G15.12, OR6F1, KRT8P47,
ACSM5P1, CYP4F23P, BLID, PRSS51, ALG1L2, ENPP7P4, FGL1, OR5BA1P, RP11-119J18.1, PCED1B, HMGN2P36, RP11-618P13.1, RP13-228J13.10, HMGN2P27, MT1CP, FAM25G, RP11-454P7.3, GOLGA8M, FAM187B2P, PFN1P10, RBMY2AP, ST3GAL1P1, CLCA3P, SLC6A21P, RP1-172H20.4,
MAGEB17, ZP3RP, ORM1, TEN1, SAA1, SYT14P1, RP11-106M3.2, RAET1G, HMGN2P20, IQANK1, HSFY2, CSPG4P13, RPL23AP51, CBR3, UMOD, TTN, CPO, MYH6, PRSS44P, RP11-613H2.1, FAM25A, RP1-172N19.1, UBE2L2, RP11-474N8.9, IGKJ3
